GO term: chondroitin 4-sulfotransferase activity
Species: Canis lupus familiaris
Database: Gene Ontology annotations
Description: Catalysis of the reaction: 3'-phosphoadenosine 5'-phosphosulfate + chondroitin = adenosine 3',5'-bisphosphate + chondroitin 4'-sulfate.
Identifier: GO:0047756
Synonyms: chondroitin 4-sulphotransferase activity
Parent terms: is a chondroitin sulfotransferase activity
Aspect: molecular function
Evidence codes: IEA electronic annotation

Genes annotated directly (2):
- CHST11 (carbohydrate sulfotransferase 11): enables, IEA
- CHST13 (carbohydrate sulfotransferase 13): enables, IEA
